Organism: Mus musculus
Source: Alliance of Genome Resources disease annotations
Evidence codes: IEA electronic annotation; TAS traceable author statement

Associated genes (10):
- Tcn2 (transcobalamin 2): marker via orthology, IEA based on TCN2 (Hsa)
- Cxcl10 (C-X-C motif chemokine ligand 10): marker via orthology, IEA based on CXCL10 (Hsa)
- Abcb1a (ATP-binding cassette, sub-family B member 1A): implicated via orthology, IEA based on ABCB1 (Hsa)
- Tslp (thymic stromal lymphopoietin): implicated, TAS (Tg(Lck-Tslp)1Chea) PMID:11733384
- Fcgr4 (Fc receptor, IgG, low affinity IV): implicated via orthology, IEA based on FCGR3A (Hsa)
- Cd86 (CD86 antigen): marker via orthology, IEA based on CD86 (Hsa)
- Ifnl2 (interferon lambda 2): implicated via orthology, IEA based on IFNL3 (Hsa)
- Tnf (tumor necrosis factor): marker via orthology, IEA based on TNF (Hsa)
- Abcb1b (ATP-binding cassette, sub-family B member 1B): implicated via orthology, IEA based on ABCB1 (Hsa)
- Ifnl3 (interferon lambda 3): implicated via orthology, IEA based on IFNL3 (Hsa)

Disease: cryoglobulinemia
A hypersensitivity reaction type IV disease that involves large amounts of cryoglobulins in the blood which become thick or gel-like in cold temperatures.
Identifier: DOID:2917
Synonyms: cryoglobulinemias; cryoimmunoglobulinaemia
Parent terms: is a hypersensitivity reaction type IV disease; is a vascular hemostatic disease; is a Paraproteinemias
